MIB1
Homo sapiens, miEAA, miRTarBase mature

microRNAs (34):
- hsa-miR-335-3p
- hsa-miR-21-5p
- hsa-let-7a-5p
- hsa-miR-6515-3p
- hsa-miR-30e-5p
- hsa-miR-590-3p
- hsa-miR-3619-3p
- hsa-miR-889-3p
- hsa-miR-7151-3p
- hsa-miR-30d-5p
- hsa-miR-5579-5p
- hsa-miR-4636
- hsa-miR-4517
- hsa-miR-1236-3p
- hsa-miR-4753-3p
- hsa-miR-30b-5p
- hsa-miR-6885-3p
- hsa-miR-3140-3p
- hsa-miR-215-5p
- hsa-miR-103a-3p
- hsa-miR-30c-5p
- hsa-miR-4700-3p
- hsa-miR-5583-3p
- hsa-miR-210-3p
- hsa-miR-374a-5p
- hsa-miR-16-5p
- hsa-miR-192-5p
- hsa-miR-541-5p
- hsa-miR-15a-5p
- hsa-miR-30a-5p
- hsa-miR-193b-3p
- hsa-miR-15b-5p
- hsa-miR-195-5p
- hsa-let-7b-5p
